Organism: Homo sapiens
Source: Harmonizome dataset GWAS Catalog SNP-Phenotype Associations
Set type: phenotype
Association: gene-phenotype associations by manual GWAS curation
Measurement: genetic association by data aggregation from genome-wide association and other genetic association studies

Genes (8):
- ATP8A2 (ATPase phospholipid transporting 8A2)
- CCDST (cervical cancer associated DHX9 suppressive transcript)
- LINC00880 (long independently transcribed non-coding RNA 880)
- MACROD2 (mono-ADP ribosylhydrolase 2)
- RASGRF2 (Ras protein specific guanine nucleotide releasing factor 2)
- EMP2 (epithelial membrane protein 2)
- SHC4 (SHC adaptor protein 4)
- SEMA6D (semaphorin 6D)

Gene set: Eating disorders
Link: https://www.ebi.ac.uk/gwas/search?query=Eating disorders
